Periodontal Diseases
Homo sapiens, Harmonizome dataset HuGE Navigator Gene-Phenotype Associations

Set type: phenotype
Association: gene-phenotype associations by automated GWAS curation
Measurement: genetic association by text-mining

Genes (27):
- ADRB3 (adrenoceptor beta 3)
- BPI (bactericidal permeability increasing protein)
- CAMP (cathelicidin antimicrobial peptide)
- CXCR2 (C-X-C motif chemokine receptor 2)
- DEFB1 (defensin beta 1)
- FCGR2A (Fc gamma receptor IIa)
- FCGR3A (Fc gamma receptor IIIa)
- FCGR3B (Fc gamma receptor IIIb)
- HBB (hemoglobin subunit beta)
- HLA-DQB1 (major histocompatibility complex, class II, DQ beta 1)
- IL10 (interleukin 10)
- IL1A (interleukin 1 alpha)
- IL1B (interleukin 1 beta)
- IL1R1 (interleukin 1 receptor type 1)
- IL1R2 (interleukin 1 receptor type 2)
- IL1RN (interleukin 1 receptor antagonist)
- IL4 (interleukin 4)
- IL6 (interleukin 6)
- MPO (myeloperoxidase)
- NOTCH3 (notch receptor 3)
- OSBPL10 (oxysterol binding protein like 10)
- PTGER3 (prostaglandin E receptor 3)
- TGFB1 (transforming growth factor beta 1)
- TLR2 (toll like receptor 2)
- TLR4 (toll like receptor 4)
- TNF (tumor necrosis factor)
- VDR (vitamin D receptor)
